Mitral annular calcification
Homo sapiens, Human Phenotype Ontology gene annotations

Mitral annular calcification (MAC) results from progressive calcium deposition along and beneath the mitral valve annulus.

Identifier: HP:0005136
Synonyms: Premature calcification of mitral annulus
Parent terms: is a Mitral valve calcification

Genes with this phenotype in their diseases (1):
- FBN1 (fibrillin 1): Marfan syndrome (OMIM:154700)
